Phenotype: resistance to killing by host cells: decreased
Species: Nakaseomyces glabratus CBS 138
Database: Candida Genome Database phenotype annotations
Description: The ability of a pathogen to survive an attack by host cells such as neutrophils.

Genes whose perturbation gives this phenotype (70):
- RSC30 (Rsc30p): null, haploid, large-scale survey, survival tested in human THP-1 macrophages PMID:22916016
- RAD5 (DNA helicase RAD5): null, haploid, large-scale survey, survival tested in human THP-1 macrophages PMID:22916016
- SLM1 (phosphatidylinositol 4,5-bisphosphate-binding protein): null, haploid, large-scale survey, survival tested in human THP-1 macrophages PMID:22916016
- SXM1 (Sxm1p): null, haploid, large-scale survey, survival tested in human THP-1 macrophages PMID:22916016
- ADA1: null, haploid, large-scale survey, survival tested in human THP-1 macrophages PMID:22916016
- SKI7 (Ski7p): null, haploid, large-scale survey, survival tested in human THP-1 macrophages PMID:22916016
- GCD14 (tRNA 1-methyladenosine methyltransferase subunit GCD14): null, haploid, large-scale survey, survival tested in human THP-1 macrophages PMID:22916016
- ERV29 (protein ERV29): null, haploid, large-scale survey, survival tested in human THP-1 macrophages PMID:22916016
- CTI6 (Cti6p): null, haploid, large-scale survey, survival tested in human THP-1 macrophages PMID:22916016
- KCS1 (inositol polyphosphate kinase KCS1): null, haploid, large-scale survey, survival tested in human THP-1 macrophages PMID:22916016
- GCN5 (histone acetyltransferase GCN5): null, haploid, classical genetics PMID:35658596
- SNF2 (SWI/SNF catalytic subunit SNF2): null, haploid, classical genetics, in both human THP-1 macrophages and primary murine macrophages PMID:38632999
- DNA2 (bifunctional ATP-dependent DNA helicase/ssDNA endodeoxyribonuclease DNA2): null, haploid, large-scale survey, survival tested in human THP-1 macrophages PMID:22916016
- ATG11 (autophagy protein ATG11): null, haploid, classical genetics PMID:19811500
- ECM17: null, haploid, large-scale survey, survival tested in human THP-1 macrophages PMID:22916016
- ESC4: null, haploid, large-scale survey, survival tested in human THP-1 macrophages PMID:22916016
- VPS34 (phosphatidylinositol 3-kinase VPS34): null, haploid, classical genetics, survival in human THP-1 macrophages PMID:25223215
- LYS1 (saccharopine dehydrogenase (NAD+, L-lysine-forming)): null, haploid, large-scale survey, survival tested in human THP-1 macrophages PMID:22916016
- NUD1: null, haploid, large-scale survey, survival tested in human THP-1 macrophages PMID:22916016
- JIP5 (Jip5p): null, haploid, large-scale survey, survival tested in human THP-1 macrophages PMID:22916016
- INP53 (INP53): null, haploid, large-scale survey, survival tested in human THP-1 macrophages PMID:22916016
- FKS2: null, haploid, large-scale survey, survival tested in human THP-1 macrophages PMID:22916016
- CAB5 (putative dephospho-CoA kinase): null, haploid, large-scale survey, survival tested in human THP-1 macrophages PMID:22916016
- CHZ1 (Chz1p): null, haploid, large-scale survey, survival tested in human THP-1 macrophages PMID:22916016
- SNF5 (Snf5p): null, haploid, classical genetics, in both human THP-1 macrophages and primary murine macrophages PMID:38632999
- STE7 (mitogen-activated protein kinase kinase STE7): null, haploid, large-scale survey, survival tested in human THP-1 macrophages PMID:22916016
- NUT1 (Nut1p): null, haploid, large-scale survey, survival tested in human THP-1 macrophages PMID:22916016
- MRE11 (MRX complex nuclease subunit): null, haploid, large-scale survey, survival tested in human THP-1 macrophages PMID:22916016
- CKB1 (casein kinase 2 regulatory subunit CKB1): null, haploid, classical genetics, in both human THP-1 macrophages and mouse RAW264.7 leukemia macrophages PMID:37891489
- SDD3 (Sdd3p): null, haploid, large-scale survey, survival tested in human THP-1 macrophages PMID:22916016
- HOG1 (mitogen-activated protein kinase HOG1): null, haploid, classical genetics PMID:30112857
- RRT2 (diphthamide synthase): null, haploid, large-scale survey, survival tested in human THP-1 macrophages PMID:22916016
- ACT1 (actin): null, haploid, large-scale survey, survival tested in human THP-1 macrophages PMID:22916016
- LHS1 (Hsp70 family chaperone LHS1): null, haploid, large-scale survey, survival tested in human THP-1 macrophages PMID:22916016
- KKQ8 (putative serine/threonine protein kinase KKQ8): null, haploid, large-scale survey, survival tested in human THP-1 macrophages PMID:22916016
- HSP78 (chaperone ATPase HSP78): null, haploid, large-scale survey, survival tested in human THP-1 macrophages PMID:22916016
- SEF1 (Sef1p): null, haploid, large-scale survey, survival tested in human THP-1 macrophages PMID:22916016
- ATG17 (protein kinase regulatory subunit ATG17): null, haploid, classical genetics PMID:19811500
- TRX2 (thioredoxin TRX2): null, haploid, classical genetics, survival is 10% of wild type PMID:37105080
- ALB1 (Alb1p): null, haploid, large-scale survey, survival tested in human THP-1 macrophages PMID:22916016
- SNF6 (Snf6p): null, haploid, classical genetics, in both human THP-1 macrophages and primary murine macrophages PMID:38632999
- RTT109 (H3 histone acetyltransferase RTT109): null, haploid, large-scale survey, survival tested in human THP-1 macrophages PMID:22916016
- NOP8 (Nop8p): null, haploid, large-scale survey, survival tested in human THP-1 macrophages PMID:22916016
- ARP7 (Arp7p): null, haploid, large-scale survey, survival tested in human THP-1 macrophages PMID:22916016
- RER1: null, haploid, large-scale survey, survival tested in human THP-1 macrophages PMID:22916016
- GTR1 (Rag GTPase GTR1): null, haploid, large-scale survey, survival tested in human THP-1 macrophages PMID:22916016
- GVI51_I04829 (uncharacterized protein): null, haploid, large-scale survey, survival tested in human THP-1 macrophages PMID:22916016
- APL3 (Apl3p): null, haploid, large-scale survey, survival tested in human THP-1 macrophages PMID:22916016
- LDB17 (Ldb17p): null, haploid, large-scale survey, survival tested in human THP-1 macrophages PMID:22916016
- KSS1 (mitogen-activated serine/threonine-protein kinase KSS1): null, haploid, classical genetics, shows ~35% lower CFU after exposure to macrophages for 8 h PMID:39475321
- GEA2 (Arf family guanine nucleotide exchange factor GEA2): null, haploid, large-scale survey, survival tested in human THP-1 macrophages PMID:22916016
- VPS15 (ubiquitin-binding serine/threonine protein kinase VPS15): null, haploid, classical genetics, survival in human THP-1 macrophages PMID:25223215; null, haploid, large-scale survey, survival tested in human THP-1 macrophages PMID:22916016
- PHO86 (Pho86p): null, haploid, large-scale survey, survival tested in human THP-1 macrophages PMID:22916016
- GVI51_H00561 (RecQ family ATP-dependent DNA helicase): null, haploid, large-scale survey, survival tested in human THP-1 macrophages PMID:22916016
- MRI1 (S-methyl-5-thioribose-1-phosphate isomerase MRI1): null, haploid, large-scale survey, survival tested in human THP-1 macrophages PMID:22916016
- GVI51_H00495 (uncharacterized protein): null, haploid, large-scale survey, survival tested in human THP-1 macrophages PMID:22916016
- GVI51_L10527 (uncharacterized protein): null, haploid, large-scale survey, survival tested in human THP-1 macrophages PMID:22916016
- TRR2 (thioredoxin-disulfide reductase TRR2): null, haploid, classical genetics, survival is 10% of wild type PMID:37105080
- SRO7 (Rab GTPase-binding protein SRO7): null, haploid, large-scale survey, survival tested in human THP-1 macrophages PMID:22916016
- FPR4 (peptidylprolyl isomerase FPR4): null, haploid, large-scale survey, survival tested in human THP-1 macrophages PMID:22916016
- YPS1 (pepsin-like aspartic protease): null, haploid, classical genetics PMID:17456602
- SKT5 (Skt5p): null, haploid, large-scale survey, survival tested in human THP-1 macrophages PMID:22916016
- PAN1 (actin cytoskeleton-regulatory complex protein PAN1): null, haploid, large-scale survey, survival tested in human THP-1 macrophages PMID:22916016
- PDR12 (ATP-binding cassette multidrug transporter PDR12): null, haploid, large-scale survey, survival tested in human THP-1 macrophages PMID:22916016
- SLA2 (Sla2p): null, haploid, large-scale survey, survival tested in human THP-1 macrophages PMID:22916016
- CKB2 (casein kinase 2 regulatory subunit CKB2): null, haploid, classical genetics, in both human THP-1 macrophages and mouse RAW264.7 leukemia macrophages PMID:37891489
- RSC3 (Rsc3p): null, haploid, large-scale survey, survival tested in human THP-1 macrophages PMID:22916016
- ENA1: null, haploid, large-scale survey, survival tested in human THP-1 macrophages PMID:22916016
- TRX3 (Trx3p): null, haploid, classical genetics, survival is 10% of wild type PMID:37105080
- GVI51_A04631 (hexokinase): null, haploid, large-scale survey, survival tested in human THP-1 macrophages PMID:22916016
